Organism: Mus musculus
Source: TFLink, small- and large-scale evidence (part 1 of 2)

Targets (6613):
1110004F10Rik, 1700064H15Rik, 1810010H24Rik, 1810024B03Rik, 1810049J17Rik, 1810062G17Rik, 2010109A12Rik, 2010315B03Rik, 2310009B15Rik, 2310057M21Rik, 2310061I04Rik, 2410002F23Rik, 2700049A03Rik, 2810408A11Rik, 3110070M22Rik, 3300002I08Rik, 4930507D05Rik, 4930519P11Rik, 4930522L14Rik, 4930524J08Rik, 4930535I16Rik, 4930558K02Rik, 4931422A03Rik, 4933406P04Rik, 4933408J17Rik,
4933424G06Rik, 4933430I17Rik, 5730522E02Rik, 6430548M08Rik, 6430550D23Rik, 9130213A22Rik, 9430015G10Rik, 9530068E07Rik, A130057D12Rik, A330017A19Rik, A430033K04Rik, A530084C06Rik, A730071L15Rik, A830005F24Rik, A930002H24Rik, A930004D18Rik, A930033H14Rik, AA474408, Aaas, Aagab, Aak1, Aamdc, Aamp, Aar2, Aars1,
Aars2, Aarsd1, Aasdh, Aasdhppt, Aatf, Abca2, Abca5, Abca7, Abcb8, Abcc1, Abcc10, Abcc4, Abcd3, Abce1, Abcf1, Abcf3, Abhd10, Abhd12, Abhd13, Abhd16a, Abhd17a, Abhd17c, Abhd18, Abhd3, Abhd4,
Abhd8, Abi1, Abi2, Abitram, Abl1, Abl2, Abr, Abtb1, Acaa1a, Acaca, Acad10, Acad11, Acad12, Acadl, Acadm, Acads, Acadsb, Acadvl, Acat1, Acat2, Acbd3, Acbd4, Acbd5, Accs, Acin1,
Acly, Acot13, Acot7, Acot8, Acox1, Acox3, Acp1, Acp2, Acsf2, Acsf3, Acsl3, Acsl4, Acss2, Actb, Actg1, Actl6a, Actn1, Actn3, Actr1b, Actr2, Actr3, Actr8, Acvr1, Acvr1b, Acvr2a,
Acyp1, Adam10, Adam12, Adam15, Adam17, Adam19, Adam9, Adamts1, Adamts6, Adamtsl3, Adamtsl5, Adar, Adarb1, Adck1, Adck2, Adck5, Adcy9, Add1, Add3, Adgra2, Adgra3, Adgrb3, Adgre5, Adgrl1, Adgrl2,
Adh5, Adi1, Adipor1, Adk, Adnp, Ado, Adprh, Adprs, Adrb2, Adrm1, Adsl, Adss2, Aebp1, Aebp2, Aen, Afdn, Aff1, Aff4, Afg1l, Afg2a, Afg3l1, Aftph, Agap1, Agap3, Agbl3,
Agbl5, Agfg1, Aggf1, Agk, Agl, Ago1, Ago2, Agpat1, Agpat2, Agpat3, Agps, Agrn, Agrp, Agtpbp1, Ahctf1, Ahcyl1, Ahdc1, Ahnak, Ahsa1, Ahsa2, Aida, Aifm2, Aimp2, Aip, Airim,
Ak2, Ak6, Ak9, Akap1, Akap10, Akap11, Akap13, Akap17b, Akap7, Akap8, Akap9, Akip1, Akirin1, Akirin2, Akr1a1, Akr1b1, Akr7a5, Akt1, Akt1s1, Akt2, Akt3, Alad, Alas1, Aldh16a1, Aldh18a1,
Aldh2, Aldh3a2, Aldh4a1, Aldh7a1, Aldh9a1, Aldoa, Alg1, Alg12, Alg13, Alg14, Alg2, Alg3, Alg5, Alg9, Alk, Alkbh2, Alkbh3, Alkbh4, Alkbh7, Alms1, Als2, Alyref, Amacr, Ambra1, Amd1,
Amdhd1, Amdhd2, Amfr, Amigo2, Amn1, Amotl1, Amotl2, Ampd2, Amz2, Anapc10, Anapc11, Anapc13, Anapc15, Anapc2, Anapc4, Anapc5, Anapc7, Angel2, Ank, Ank1, Ankhd1, Ankib1, Ankle2, Ankmy2, Ankra2,
Ankrd10, Ankrd12, Ankrd13a, Ankrd13b, Ankrd13c, Ankrd16, Ankrd17, Ankrd24, Ankrd28, Ankrd33b, Ankrd40, Ankrd42, Ankrd44, Ankrd46, Ankrd9, Anks1, Anks1b, Anks3, Ano1, Ano10, Ano6, Anp32a, Anp32b, Anp32e, Antkmt,
Antxr2, Anxa2, Anxa3, Ap1ar, Ap1g1, Ap1m1, Ap1s1, Ap1s2, Ap2a1, Ap2a2, Ap2b1, Ap2s1, Ap3b1, Ap3m1, Ap3s1, Ap3s2, Ap4b1, Ap4e1, Ap4m1, Ap4s1, Ap5b1, Ap5m1, Ap5s1, Ap5z1, Apaf1,
Apbb1, Apbb1ip, Apbb2, Apbb3, Apc, Apcdd1, Apeh, Apex1, Aph1a, Aph1b, Api5, Apip, Aplp2, Apoh, Apoo, Appl1, Appl2, Aptx, Aqp5, Aqr, Arap1, Arb2a, Areg, Arf1, Arf2,
Arf3, Arf4, Arf5, Arfgap2, Arfgef1, Arfgef2, Arfip1, Arfrp1, Arglu1, Arhgap10, Arhgap11a, Arhgap12, Arhgap21, Arhgap22, Arhgap23, Arhgap24, Arhgap28, Arhgap31, Arhgap33, Arhgap35, Arhgap39, Arhgap4, Arhgap44, Arhgdia, Arhgef1,
Arhgef10, Arhgef10l, Arhgef11, Arhgef12, Arhgef18, Arhgef2, Arhgef39, Arhgef4, Arhgef40, Arhgef5, Arhgef7, Arid1a, Arid1b, Arid2, Arid3a, Arid3b, Arid4a, Arid4b, Arid5a, Arih1, Arih2, Ark2n, Arl1, Arl14ep, Arl16,
Arl2bp, Arl3, Arl4a, Arl4c, Arl5a, Arl5b, Arl6ip4, Arl6ip6, Arl8a, Armc10, Armc6, Armc7, Armc8, Armc9, Armcx5, Armh1, Armh3, Arnt, Arpc1a, Arpc1b, Arpc2, Arpc3, Arpc4, Arpc5l, Arpp19,
Arrb1, Arrb2, Arrdc3, Arrdc4, Arv1, Arvcf, Asah1, Asap1, Asap2, Asb1, Asb13, Asb3, Asb6, Asb7, Ascc2, Asf1a, Ash1l, Ash2l, Asic1, Asl, Asns, Asnsd1, Asph, Aspscr1, Aste1,
Atad2b, Atad3a, Atat1, Ate1, Atf1, Atf5, Atf6, Atf7, Atg10, Atg101, Atg12, Atg13, Atg14, Atg16l1, Atg16l2, Atg2a, Atg2b, Atg4b, Atg4c, Atg5, Atg7, Atic, Atl1, Atm, Atn1,
Atosa, Atosb, Atp11a, Atp11c, Atp13a2, Atp13a3, Atp1b3, Atp2a2, Atp2b1, Atp2b2, Atp2c1, Atp5f1b, Atp5f1c, Atp5f1e, Atp5if1, Atp5mc3, Atp5mg, Atp5pb, Atp5pd, Atp5pf, Atp5po, Atp6ap1, Atp6v0a1, Atp6v0a2, Atp6v0b,
Atp6v0c, Atp6v0d1, Atp6v1a, Atp6v1b2, Atp6v1d, Atp6v1f, Atp6v1g2, Atp6v1h, Atp8a1, Atp8b2, Atp8b3, Atp9b, Atpaf1, Atpaf2, Atpsckmt, Atr, Atraid, Atrip, Atrn, Atrnl1, Atrx, Atxn1, Atxn1l, Atxn2, Atxn2l,
Atxn3, Atxn7l2, Atxn7l3, AU040320, Auh, Aunip, Aurka, Aurkaip1, Auts2, Aven, Avl9, AW554918, Axdnd1, Axin1, Axin2, AY074887, Azi2, Azin1, Azin2, B3galnt2, B3galt6, B3glct, B4galnt1, B4galt1, B4galt3,
B4galt4, B4galt5, B4galt7, B930094E09Rik, B9d1, B9d2, Babam1, Babam2, Bacc1, Bach1, Bach2, Bad, Bag2, Bag4, Bag5, Bag6, Bahcc1, Bahd1, Baiap2, Banf1, Bap1, Basp1, Batf2, Bax, Baz1a,
Baz1b, Baz2a, Baz2b, Bbc3, Bbip1, Bbof1, Bbs10, Bbs5, Bbx, BC025920, BC049762, Bcap29, Bcar1, Bcar3, Bcas2, Bcat2, Bccip, Bckdha, Bckdhb, Bckdk, Bcl10, Bcl2, Bcl2l1, Bcl2l11, Bcl2l12,
Bcl3, Bcl6, Bcl7a, Bcl7b, Bcl7c, Bcl9, Bcl9l, Bclaf1, Bclaf3, Bcor, Bcorl1, Bcr, Bcs1l, Bdnf, Bdp1, Becn1, Bend3, Bend6, Bhlhe40, Bhlhe41, Bicc1, Bicd1, Bicd2, Bicdl1, Bin3,
Birc2, Birc6, Bivm, Blm, Blmh, Bloc1s1, Bloc1s4, Bloc1s5, Bltp3a, Blvra, Blvrb, Blzf1, Bmal1, Bmf, Bmi1, Bmp1, Bmp2k, Bmper, Bmpr1a, Bms1, Bnc1, Bnc2, Bnip2, Bnip3, Bod1,
Bod1l, Bok, Bola1, Bola3, Boll, Bop1, Bora, Borcs5, Borcs6, Borcs8, Bphl, Bpnt1, Bptf, Braf, Brap, Brca1, Brca2, Brd1, Brd10, Brd2, Brd3, Brd4, Brd7, Brd9, Brf2,
Bri3, Brip1, Brix1, Brme1, Brms1, Brox, Brpf1, Brpf3, Brwd1, Bsdc1, Bsg, Btbd1, Btbd10, Btbd2, Btbd3, Btbd6, Btbd8, Btbd9, Btd, Btf3, Btf3l4, Btg1, Bub3, Bud23, Bud31,
Bzw1, C1d, C2, C2cd2l, C2cd3, C2cd5, C730034F03Rik, C8g, Ca13, Ca7, Cab39, Cab39l, Cabyr, Cacfd1, Cacna1g, Cacnb1, Cacnb2, Cacnb3, Cacng7, Cacybp, Cad, Cadm1, Cage1, Calm1, Calm2,
Calm3, Calr, Camk1, Camk2d, Camk2n2, Camkk2, Camkmt, Caml, Camsap1, Camsap2, Camta1, Camta2, Cand1, Cant1, Cap1, Capn1, Capn10, Capn15, Capn2, Capns1, Caprin1, Capza1, Capza2, Capzb, Card10,
Carhsp1, Carinh, Carm1, Carmil1, Cars1, Casc3, Casd1, Cask, Casp2, Casp6, Casp9, Cast, Castor2, Cat, Catsper2, Cav1, Cav2, Cbarp, Cbfa2t2, Cbfb, Cbl, Cblb, Cbll1, Cbln3, Cbx1,
Cbx2, Cbx4, Cbx5, Cbx6, Cbx7, Cbx8, Ccbe1, Ccdc102a, Ccdc107, Ccdc12, Ccdc122, Ccdc124, Ccdc126, Ccdc127, Ccdc136, Ccdc137, Ccdc146, Ccdc148, Ccdc157, Ccdc159, Ccdc171, Ccdc18, Ccdc34, Ccdc38, Ccdc43,
Ccdc47, Ccdc50, Ccdc51, Ccdc57, Ccdc59, Ccdc6, Ccdc61, Ccdc66, Ccdc71, Ccdc73, Ccdc74a, Ccdc85b, Ccdc85c, Ccdc88a, Ccdc88c, Ccdc9, Ccdc92, Ccdc97, Ccl25, Ccl27a, Ccm2, Ccn1, Ccn2, Ccna2, Ccnb1,
Ccnb2, Ccnc, Ccnd1, Ccnd3, Ccne1, Ccne2, Ccnf, Ccng2, Ccni, Ccnj, Ccnk, Ccnl1, Ccnl2, Ccnq, Ccnt1, Ccnt2, Ccnyl1, Ccp110, Ccpg1, Ccser1, Cct5, Cct6b, Cct7, Cct8, Ccz1,
Cd164, Cd276, Cd2ap, Cd2bp2, Cd320, Cd44, Cdadc1, Cdan1, Cdc123, Cdc14a, Cdc14b, Cdc16, Cdc25a, Cdc25b, Cdc25c, Cdc26, Cdc27, Cdc34, Cdc37, Cdc37l1, Cdc40, Cdc42bpa, Cdc42bpb, Cdc42ep1, Cdc42ep4,
Cdc42se1, Cdc42se2, Cdc45, Cdc5l, Cdc7, Cdc73, Cdca2, Cdca4, Cdca5, Cdca7, Cdca7l, Cdca8, Cdh2, Cdh24, Cdipt, Cdiptos, Cdk1, Cdk11b, Cdk12, Cdk13, Cdk14, Cdk18, Cdk20, Cdk2ap1, Cdk2ap2,
Cdk4, Cdk5r1, Cdk5rap1, Cdk5rap2, Cdk6, Cdk8, Cdk9, Cdkal1, Cdkl3, Cdkn1b, Cdkn2aip, Cdkn2c, Cdnf, Cdon, Cdpf1, Cdr2, Cds2, Cdv3, Cdyl, Cebpd, Cebpg, Cebpz, Celf1, Celf2, Celf5,
Cenpa, Cenpk, Cenpl, Cenpm, Cenpn, Cenpo, Cenpp, Cenpt, Cenpv, Cep104, Cep112, Cep120, Cep128, Cep131, Cep135, Cep152, Cep162, Cep170, Cep19, Cep295, Cep350, Cep41, Cep44, Cep55, Cep57,
Cep57l1, Cep63, Cep68, Cep70, Cep72, Cep83, Cep85, Cep85l, Cep95, Cept1, Cers1, Cers2, Cers5, Cers6, Cetn4, Cfap119, Cfap126, Cfap184, Cfap20, Cfap210, Cfap298, Cfap299, Cfap300, Cfap36, Cfap410,
Cfap52, Cfap57, Cfap61, Cfap77, Cfap97, Cflar, Cgas, Cggbp1, Cgnl1, Cgref1, Cgrrf1, Chac2, Chaf1a, Chaf1b, Champ1, Chchd1, Chchd2, Chchd2l2, Chchd4, Chchd7, Chd1, Chd4, Chd6, Chd7, Chd8,
Chd9, Chek1, Chek2, Chfr, Chic2, Chid1, Chka, Chkb, Chmp1a, Chmp3, Chmp5, Chmp6, Chmp7, Chordc1, Chp1, Chpf, Chpf2, Chpt1, Chrd, Chrne, Chst1, Chst11, Chst2, Chsy1, Chtf8,
Chtop, Chuk, Churc1, Ciao1, Ciao2b, Ciapin1, Ciart, Cib1, Cib2, Cibar1, Cic, Cilk1, Cinp, Cip2a, Cipc, Cirbp, Cirsr, Cisd1, Cisd2, Cish, Cited2, Ciz1, Ckap2l, Ckap4, Ckap5,
Clba1, Clcc1, Clcf1, Clcn2, Clcn3, Clcn6, Clcn7, Cldn12, Cldn34c1, Clec16a, Clhc1, Clint1, Clip1, Clk2, Cln5, Cln6, Clock, Clptm1, Clstn1, Cltc, Cluh, Cmas, Cmc2, Cmip, Cmpk2,
Cmtm4, Cmtm6, Cmtr1, Cmtr2, Cnbp, Cnep1r1, Cnih2, Cnih4, Cnksr3, Cnn2, Cnn3, Cnnm2, Cnnm3, Cnnm4, Cnot1, Cnot11, Cnot2, Cnot4, Cnot6, Cnot6l, Cnot7, Cnot8, Cnot9, Cnppd1, Cnpy3,
Cnpy4, Cnst, Cntln, Cntnap1, Cntrl, Coa4, Coa5, Coa8, Coasy, Cobll1, Cog2, Cog3, Cog4, Cog7, Cog8, Col12a1, Col16a1, Col18a1, Col4a1, Col4a2, Col5a1, Colec12, Commd1, Commd10, Commd1b,
Commd2, Commd3, Commd4, Commd6, Commd7, Comt, Comtd1, Cop1, Copa, Copb2, Cope, Copg1, Copg2, Coprs, Cops4, Cops6, Cops7a, Cops7b, Cops8, Cops9, Copz1, Coq2, Coq4, Coq7, Coq8a,
Coq9, Coro1b, Coro1c, Coro6, Cotl1, Cox10, Cox11, Cox15, Cox16, Cox18, Cox19, Cox20, Cox4i1, Cox5b, Cox5b-ps, Cox6a1, Cox6c, Cox7c, Coxfa4, Cpeb2, Cpeb3, Cpeb4, Cplane1, Cpne1, Cpne2,
Cpne8, Cpped1, Cpsf1, Cpsf2, Cpsf3, Cpsf4, Cpsf6, Cpsf7, Cpt1a, Cpt2, Cptp, Cr1l, Cramp1, Crat, Crbn, Crcp, Creb1, Creb3, Crebl2, Crebrf, Crebzf, Creld2, Crem, Crim1, Crip2,
Cript, Crk, Crlf1, Crlf2, Crlf3, Crls1, Crnkl1, Crot, Crtap, Crtc1, Crtc3, Cry2, Cryab, Cryl1, Cryz, Cryzl1, Cse1l, Csgalnact1, Csgalnact2, Csk, Csnk1a1, Csnk1d, Csnk1e, Csnk1g1, Csnk1g2,
Csnk2a2, Csnk2b, Cspp1, Csrnp2, Csrp1, Csrp2, Cstad, Cstf1, Cstf2, Cstf3, Ctbp1, Ctbp2, Ctcf, Ctdnep1, Ctdp1, Ctdsp1, Ctdsp2, Ctdspl, Ctdspl2, Ctnna1, Ctnna3, Ctnnb1, Ctnnbip1, Ctnnbl1, Ctnnd1,
Ctns, Ctps1, Ctps2, Ctr9, Ctsd, Ctso, Ctsz, Cttnbp2nl, Ctu2, Ctxnd1, Cuedc1, Cul1, Cul2, Cul3, Cul4a, Cul4b, Cul5, Cul7, Cutc, Cux1, Cwc22, Cwc27, Cx3cl1, Cxxc1, Cyb561d1,
Cyb5b, Cyb5d1, Cyb5d2, Cyb5r1, Cyb5r4, Cyb5rl, Cybc1, Cycs, Cyhr1, Cyp20a1, Cyp39a1, Cyp51, Cyren, Cyrib, Cystm1, Cyth2, Cyth3, Czib, D17H6S53E, D2hgdh, D3Ertd751e, D630045J12Rik, D930048N14Rik, Dab2ip, Dag1,
Dagla, Daglb, Dalrd3, Dap, Dap3, Dapk3, Dars2, Daxx, Dazap1, Dazap2, Dbf4, Dbi, Dbil5, Dbndd2, Dbnl, Dbp, Dbr1, Dcaf10, Dcaf11, Dcaf13, Dcaf17, Dcaf5, Dcaf6, Dcaf8, Dcakd,
Dcbld1, Dclk2, Dclre1a, Dclre1b, Dcp1a, Dcp1b, Dctd, Dctn1, Dctn3, Dctn4, Dctn5, Dctn6, Dcun1d1, Dcun1d2, Dcun1d3, Dcun1d4, Dcxr, Dda1, Ddb1, Ddhd1, Ddhd2, Ddias, Ddit4, Ddost, Ddr1,
Ddrgk1, Ddt, Ddx17, Ddx18, Ddx19a, Ddx19b, Ddx21, Ddx24, Ddx27, Ddx31, Ddx39a, Ddx39b, Ddx42, Ddx49, Ddx50, Ddx51, Ddx52, Ddx54, Ddx55, Ddx6, Deaf1, Dedd, Def8, Degs1, Dek,
Dele1, Dennd10, Dennd11, Dennd1a, Dennd1b, Dennd3, Dennd4b, Dennd5a, Dennd6a, Dennd6b, Denr, Depdc1a, Depdc1b, Depdc5, Deptor, Dera, Derl1, Derl2, Derpc, Desi1, Desi2, Dffb, Dgat2, Dgcr2, Dgcr6,
Dgcr8, Dgka, Dhfr, Dhodh, Dhps, Dhrs1, Dhrs11, Dhrs13, Dhrs7, Dhx15, Dhx16, Dhx29, Dhx30, Dhx32, Dhx33, Dhx35, Dhx36, Dhx37, Dhx38, Dhx40, Dhx9, Diablo, Diaph1, Diaph2, Diaph3,
Dicer1, Dido1, Dip2c, Dipk1a, Dipk1b, Dipk2a, Dis3l, Dis3l2, Disp1, Dixdc1, Dld, Dlg1, Dlg5, Dlgap4, Dlk2, Dlx1, Dlx2, Dlx6, Dmac2, Dmac2l, Dmap1, Dmrta2, Dmwd, Dmxl1, Dna2,
Dnaaf1, Dnaaf10, Dnaaf19, Dnaaf5, Dnai1, Dnai4, Dnai7, Dnaja1, Dnaja2, Dnaja3, Dnaja4, Dnajb11, Dnajb14, Dnajb2, Dnajb4, Dnajb5, Dnajb6, Dnajb9, Dnajc1, Dnajc14, Dnajc15, Dnajc16, Dnajc17, Dnajc19, Dnajc2,
Dnajc24, Dnajc27, Dnajc5, Dnajc7, Dnajc8, Dnal1, Dnali1, Dnlz, Dnm1, Dnm2, Dnmt1, Dnmt3a, Dnmt3b, Dnpep, Dnph1, Dnttip1, Dnttip2, Dock1, Dock5, Dock7, Dock8, Dock9, Dohh, Dolk, Donson,
Dop1a, Dot1l, Dph1, Dph3, Dph5, Dph7, Dpm1, Dpp8, Dpy19l1, Dpy19l3, Dpy19l4, Dpysl2, Dr1, Dram1, Dram2, Drap1, Drc10, Drc8, Drosha, Dsel, Dsn1, Dst, Dstyk, Dtd2, Dtl,
Dtnb, Dtwd1, Dtx2, Dtx3, Dtymk, Dus1l, Dus2, Dus4l, Dusp1, Dusp10, Dusp12, Dusp14, Dusp16, Dusp3, Dusp4, Dusp5, Dusp7, Dusp8, Dut, Dvl1, Dvl2, Dvl3, Dync1i2, Dync1li1, Dync2h1,
Dync2i1, Dynll1, Dynll2, Dynlrb1, Dynlt1, Dynlt2b, Dyrk1a, Dyrk1b, Dyrk2, Dyrk3, Dzank1, Dzip3, E030030I06Rik, E130114P18Rik, E2f1, E2f3, E2f6, E2f7, E2f8, Eaf1, Eaf2, Eapp, Ears2, Ebag9, Ebna1bp2,
Ecd, Ece1, Ece2, Echdc1, Echdc3, Eci2, Ecpas, Ecsit, Edc3, Edc4, Edem3, Edf1, Edrf1, Eed, Eef1a1, Eef1akmt1, Eef1akmt2, Eef1akmt3, Eef1akmt4, Eef1b2, Eef1d, Eef1e1, Eef1g, Eeig1, Eeig2,
Eepd1, Efcab14, Efcab7, Efcab9, Efemp2, Efl1, Efna3, Efna4, Efna5, Efnb1, Efnb2, Efr3a, Eftud2, Egln1, Egln2, Egr1, Egr2, Egr3, Ehbp1, Ehd1, Ehd4, Ehmt2, Ei24, Eif1, Eif1a,
Eif1ad, Eif1ax, Eif2a, Eif2ak1, Eif2ak4, Eif2b1, Eif2b2, Eif2b3, Eif2b4, Eif2d, Eif2s1, Eif2s3x, Eif3b, Eif3c, Eif3d, Eif3i, Eif3j1, Eif3j2, Eif4a1, Eif4a2, Eif4a3, Eif4e2, Eif4e3, Eif4ebp2, Eif4enif1,
Eif4g1, Eif4g2, Eif4g3, Eif4h, Eif5, Eif5a, Eif5b, Eif6, Elac1, Elac2, Elavl2, Elf1, Elf2, Elf4, Elk1, Elk3, Elk4, Ell2, Elmo2, Elmod2, Eloa, Elob, Eloc, Elovl5, Elp2,
Elp4, Elp5, Elp6, Emc1, Emc10, Emc3, Emc4, Emc6, Emc7, Emc8, Emd, Eme1, Eme2, Emg1, Eml3, Enah, Enc1, Endov, Engase, Enho, Enkd1, Enkur, Eno1, Eno4, Enoph1,
Enpp4, Ensa, Entpd6, Entpd7, Entr1, Eny2, Eogt, Ep300, Ep400, Epb41, Epb41l1, Epb41l3, Epb41l5, Epc1, Epc2, Epg5, Epha2, Ephb2, Ephb3, Ephb4, Ephb6, Epm2aip1, Epn1, Epn2, Epo,
Eprs1, Eps15, Eps15l1, Eps8l2, Eral1, Erap1, Erbb2, Erbb3, Erbin, Erc1, Ercc2, Ercc6l2, Ercc8, Ereg, Erg28, Ergic1, Ergic2, Ergic3, Eri1, Eri2, Erlec1, Erlin1, Erlin2, Ermp1, Erp29,
Erp44, Esam, Esrra, Ess2, Esyt2, Etaa1, Etfa, Etfdh, Etfrf1, Ets1, Ets2, Etv3, Etv4, Etv5, Etv6, Eva1c, Evi5, Evi5l, Evl, Ewsr1, Exd1, Exo1, Exoc2, Exoc3, Exoc5,
Exoc6b, Exoc7, Exoc8, Exog, Exosc1, Exosc3, Exosc4, Exosc5, Exosc7, Exosc8, Exosc9, Ext1, Extl2, Extl3, Eya1, Eya3, Eya4, Ezr, F2r, Faah, Faap100, Faap20, Fads2, Fads3, Faf1,
Faf2, Fahd1, Fam107b, Fam114a1, Fam114a2, Fam117b, Fam120a, Fam131b, Fam133b, Fam135a, Fam13b, Fam149b, Fam161a, Fam161b, Fam171a1, Fam171a2, Fam171b, Fam181a, Fam193a, Fam204a, Fam20b, Fam20c, Fam216a, Fam217b, Fam219a,
Fam220a, Fam221a, Fam221b, Fam222b, Fam227b, Fam229b, Fam241a, Fam3a, Fam3c, Fam43a, Fam50a, Fam53a, Fam53b, Fam53c, Fam72a, Fam76b, Fam90a1b, Fam98c, Fanca, Fancb, Fancd2, Fance, Fancf, Fancg, Fanci,
Fank1, Far1, Farp1, Farsa, Farsb, Fas, Fasn, Fastk, Fastkd1, Fastkd3, Fat1, Fau, Faxc, Fbf1, Fbh1, Fbl, Fblim1, Fbrsl1, Fbxl12, Fbxl13, Fbxl14, Fbxl17, Fbxl18, Fbxl2, Fbxl20,
Fbxl3, Fbxl4, Fbxl5, Fbxl8, Fbxl9, Fbxo11, Fbxo17, Fbxo21, Fbxo22, Fbxo24, Fbxo25, Fbxo30, Fbxo31, Fbxo33, Fbxo34, Fbxo36, Fbxo46, Fbxo47, Fbxo5, Fbxo6, Fbxo7, Fbxo8, Fbxw11, Fbxw17, Fbxw2,
Fbxw4, Fbxw5, Fbxw7, Fbxw9, Fcho2, Fchsd2, Fdps, Fdx2, Fdxacb1, Fdxr, Fem1a, Fem1b, Fem1c, Fen1, Fermt2, Ferry3, Fgd1, Fgd3, Fgd6, Fgf2, Fgf20, Fgfr1, Fgfr2, Fgfr3, Fgfrl1,
Fhdc1, Fhip1b, Fhip2a, Fhl2, Fhl3, Fhl4, Fibp, Ficd, Fign, Fignl1, Filip1l, Fip1l1, Fis1, Fitm2, Fiz1, Fkbp15, Fkbp1a, Fkbp2, Fkbp4, Fkbp8, Fkrp, Flcn, Flii, Flna, Flnc,
Flot1, Flot2, Flvcr1, Fmnl2, Fmnl3, Fmr1, Fnbp1, Fnbp1l, Fndc3a, Fndc3b, Fndc4, Fnip2, Fntb, Focad, Fos, Fosl2, Foxa3, Foxc1, Foxd2, Foxf1, Foxf2, Foxj1, Foxj2, Foxj3, Foxk1,
Foxk2, Foxm1, Foxn2, Foxo3, Foxo6, Foxp1, Foxp4, Foxq1, Foxred1, Fpgs, Fra10ac1, Frat2, Frg2f1, Frmd4a, Frmd8, Frs2, Frs3, Fryl, Fscn1, Fsd1l, Fth1, Ftl1, Fto, Ftsj3, Fubp1,
Fubp3, Furin, Fus, Fut8, Fuz, Fv1, Fxr1, Fxr2, Fyco1, Fyn, Fyttd1, Fzd6, Fzd7, Fzd9, Fzr1, G2e3, G3bp2, Gaa, Gab2, Gabarap, Gabarapl2, Gabbr1, Gabpb1, Gadd45a, Gadd45g,
Gak, Galk2, Galnt1, Galnt10, Galnt11, Galnt2, Galnt4, Galnt7, Galt, Gamt, Gan, Ganc, Gapvd1, Gar1, Garin5a, Garnl3, Garre1, Gart, Gas1, Gas2, Gas2l1, Gata2, Gata3, Gata3os, Gata4,
Gatad1, Gatad2a, Gatad2b, Gatc, Gatd1, Gba2, Gbe1, Gbf1, Gca, Gcc1, Gcc2, Gchfr, Gclm, Gcn1, Gcnt4, Gdap2, Gde1, Gdf1, Gdf11, Gdf9, Gdi1, Gdnf, Gdpgp1, Gemin2, Gemin4,
Gemin7, Gemin8, Gen1, Get1, Get3, Get4, Gfer, Gfm1, Gfm2, Gfod1, Gga2, Gga3, Ggact, Ggh, Ggn, Ggnbp1, Ggnbp2, Ggps1, Ggt7, Ggta1, Ghitm, Ghr, Gid4, Gid8, Gigyf2,
Gin1, Ginm1, Gins1, Gins2, Gins4, Gipc1, Git1, Gjb3, Gk5, Gkap1, Gla, Glb1l, Glcci1, Glce, Gle1, Glg1, Gli3, Glipr2, Glis2, Glis3, Glmn, Glrx2, Gls, Gls2, Glt28d2,
Glt8d1, Glud1, Glul, Glyr1, Gm10306, Gm10382, Gm10549, Gm10644, Gm10699, Gm10762, Gm10778, Gm10840, Gm10941, Gm10961, Gm11175, Gm19426, Gm20422, Gm20431, Gm20517, Gm20695, Gm20696, Gm21974, Gm21981, Gm21985, Gm21992,
Gm26620, Gm26920, Gm26938, Gm26965, Gm27021, Gm27029, Gm28036, Gm28042, Gm28043, Gm28047, Gm28051, Gm28778, Gm29394, Gm29427, Gm3625, Gm37240, Gm37988, Gm42791, Gm42878, Gm43552, Gm43738, Gm49342, Gm49486, Gm527, Gm5447,
Gm5464, Gm5468, Gm5475, Gm5617, Gm6658, Gm6899, Gm7008, Gm9776, Gm9903, Gm9949, Gm9958, Gmeb1, Gmeb2, Gmfb, Gmfg, Gmnn, Gmppb, Gmpr2, Gna12, Gna13, Gnai2, Gnao1, Gnaq, Gnas, Gnaz,
Gnb1, Gnb2, Gnb4, Gne, Gng10, Gng12, Gng5, Gnl1, Gnl3, Gnpda1, Gnpnat1, Gnptab, Gnptg, Golga1, Golga2, Golga3, Golga4, Golga5, Golga7, Golm2, Golph3, Golt1b, Gon7, Gopc, Gorab,
Gorasp1, Gorasp2, Gosr2, Gpaa1, Gpalpp1, Gpam, Gpank1, Gpat3, Gpatch1, Gpatch11, Gpatch2, Gpatch4, Gpbp1, Gpbp1l1, Gpc1, Gpd2, Gper1, Gphn, Gpn1, Gpn3, Gpr107, Gpr12, Gpr137, Gpr137b, Gpr137c,
Gpr153, Gpr155, Gpr19, Gpr85, Gprasp1, Gprasp3, Gprc5a, Gprc5b, Gprin3, Gps1, Gps2, Gpsm1, Gpsm2, Gpt2, Gpx1, Gpx4, Gramd1a, Gramd2b, Gramd4, Grb2, Grcc10, Grhl1, Grhpr, Grina, Grk2,
Grk4, Grk5, Grpel2, Grsf1, Grwd1, Gsap, Gsdme, Gse1, Gsk3b, Gskip, Gspt1, Gss, Gsto1, Gstp1, Gstz1, Gtf2a1, Gtf2a2, Gtf2b, Gtf2e2, Gtf2f2, Gtf2h1, Gtf2h2, Gtf2h3, Gtf2h5, Gtf2i,
Gtf2ird1, Gtf2ird2, Gtf3a, Gtf3c3, Gtf3c4, Gtf3c5, Gtpbp10, Gtpbp2, Gtpbp3, Gtpbp6, Gtse1, Gucd1, Guf1, Guk1, Gxylt2, Gys1, Gzf1, H13, H1f0, H1f10, H1f3, H1f4, H2-K1, H2ac11, H2ac12,
H2ac13, H2ac18, H2ac22, H2ac23, H2ac4, H2ac6, H2ac7, H2ac8, H2az1, H2az2, H2bc12, H2bc14, H2bc21, H2bc22, H2bc3, H2bc4, H2bc7, H3-3a, H3c1, H3c2, H4c1, H60b, Hacd1, Hacd2, Hace1,
Hacl1, Hadh, Hadha, Hagh, Haghl, Hap1, Harbi1, Haspin, Haus1, Haus2, Haus3, Haus8, Hbp1, Hccs, Hcfc1r1, Hcfc2, Hdac4, Hdac7, Hddc2, Hdgf, Hdgfl3, Hdhd2, Hdlbp, Heatr1, Heatr6,
Hectd1, Hectd2, Hectd4, Heg1, Helb, Hells, Helq, Helz, Hemk2, Henmt1, Herc1, Herc2, Herc3, Herpud1, Hes1, Hexd, Hexim1, Hexim2, Hfe, Hgs, Hhat, Hibch, Hic2, Hikeshi, Hinfp,
Hint1, Hint2, Hipk1, Hipk2, Hipk3, Hira, Hirip3, Hist1h2ap, Hivep1, Hivep2, Hjurp, Hk2, Hlcs, Hltf, Hlx, Hmces, Hmg20a, Hmg20b, Hmga2, Hmgb1, Hmgb2, Hmgb3, Hmgcr, Hmgn1, Hmgn2,
Hmmr, Hmox1, Hmox2, Hmx2, Hnrnpa0, Hnrnpa1, Hnrnpa2b1, Hnrnpd, Hnrnpdl, Hnrnpf, Hnrnph1, Hnrnph3, Hnrnpk, Hnrnpl, Hnrnpll, Hnrnpr, Hnrnpu, Hnrnpul1, Homer1, Homer3, Homez, Hook2, Hook3, Hoxa1, Hoxa6,
Hp1bp3, Hpf1, Hps3, Hps4, Hps5, Hs1bp3, Hs2st1, Hs6st1, Hsbp1, Hscb, Hsd17b4, Hsd17b7, Hsd17b8, Hsd3b7, Hsf2, Hsf5, Hsp90aa1, Hsp90ab1, Hspa2, Hspa4l, Hspa5, Hspa8, Hspb2, Hspb6, Hspbap1,
Hspd1, Hspe1, Hspg2, Hsph1, Htatsf1, Htra2, Hus1, Huwe1, Hycc1, Hycc2, Hyls1, Hyou1, Iah1, Iars1, Iba57, Ibtk, Ica1, Icam5, Ice1, Ice2, Icmt, Id3, Id4, Idh1, Idi1,
Idua, Ier3ip1, Ier5l, Ifih1, Ifitm10, Ifnar1, Ifnar2, Ifngr1, Ifngr2, Ifrd1, Ifrd2, Ift122, Ift140, Ift20, Ift22, Ift25, Ift38, Ift46, Ift52, Ift54, Ift56, Ift57, Ift80, Ift81, Ift88,
Iftap, Igf1, Igf1r, Igf2bp2, Igf2r, Igfbp4, Igfbp7, Ighmbp2, Igsf3, Igtp, Ik, Ikbip, Ikbkg, Ikzf2, Il10rb, Il13ra1, Il15ra, Il17ra, Il1r1, Il4i1, Il6ra, Il6st, Ilk, Ilkap, Ilrun,
Immp1l, Immp2l, Immt, Imp4, Impa1, Impdh1, Impdh2, Inafm2, Inava, Inca1, Inf2, Ing1, Ing2, Ing3, Ing5, Inhca, Inip, Inka1, Inka2, Ino80, Ino80b, Ino80c, Ino80d, Ino80e, Inpp4a,
Inpp5e, Inpp5k, Inppl1, Insig1, Insr, Insyn1, Ints1, Ints10, Ints11, Ints12, Ints13, Ints14, Ints3, Ints6, Ints7, Invs, Ip6k2, Ipo13, Ipo4, Ipo5, Ipo7, Ipo8, Ipo9, Ippk, Iqank1,
Iqcb1, Iqce, Iqcg, Iqch, Iqgap3, Iqsec1, Irak1, Irak3, Irf1, Irf2, Irf2bp1, Irf2bp2, Irf3, Irf5, Irf6, Irf7, Irgm2, Irgq, Irs1, Irs2, Irx2, Isca1, Iscu, Isg20l2, Ism1,
Isoc1, Isoc2b, Ist1, Isy1, Itch, Itfg2, Itgav, Itgb1, Itgb1bp1, Itgb3bp, Itgb5, Itpa, Itpk1, Itpka, Itpr1, Itpr2, Itpr3, Itprid2, Itpripl1, Itsn1, Itsn2, Izumo4, Jade1, Jade2, Jade3,
Jag1, Jak2, Jak3, Jarid2, Jazf1, Jdp2, Jkamp, Jmjd1c, Jmjd6, Jmjd7, Josd1, Josd2, Jpt1, Jtb, Jup, Kalrn, Kank2, Kansl1, Kansl3, Kars1, Kat2a, Kat6a, Kat6b, Kat7, Katnal1,
Kbtbd2, Kbtbd3, Kcmf1, Kcnn2, Kctd1, Kctd10, Kctd13, Kctd15, Kctd17, Kctd18, Kctd2, Kctd20, Kctd21, Kctd3, Kctd6, Kctd7, Kctd9, Kdelr1, Kdelr2, Kdg4, Kdm1a, Kdm1b, Kdm2b, Kdm3a, Kdm4d,
Kdm5a, Kdm5b, Kdm6a, Kdsr, Keap1, Khdrbs1, Khk, Khsrp, Kiaa0100, Kif11, Kif13a, Kif13b, Kif15, Kif16b, Kif1b, Kif1c, Kif20a, Kif20b, Kif21a, Kif24, Kif26b, Kif2a, Kif3a, Kif3b, Kif4,
Kif5b, Kif9, Kifbp, Kifc1, Kifc2, Kifc5b, Kin, Kirrel1, Kiss1r, Kitl, Kiz, Klc1, Klc2, Klc4, Klf10, Klf11, Klf13, Klf16, Klf3, Klf4, Klf7, Klf9, Klhdc1, Klhdc10, Klhdc2,
Klhdc4, Klhdc8b, Klhl11, Klhl12, Klhl15, Klhl17, Klhl18, Klhl2, Klhl22, Klhl25, Klhl26, Klhl28, Klhl7, Kmt2a, Kmt2b, Kmt2d, Kmt2e, Kmt5a, Kmt5b, Knop1, Knstrn, Kntc1, Kpna1, Kpna2, Kpna4,
Kpna6, Kpna7, Kpnb1, Kptn, Kras, Krcc1, Kremen1, Krit1, Ksr1, Ktn1, Kxd1, Kyat3, L2hgdh, L3hypdh, L3mbtl2, L3mbtl3, Lacc1, Lamc1, Lamtor1, Lamtor2, Lamtor3, Lamtor4, Lancl1, Lancl2, Lap3,
Laptm4a, Large1, Large2, Larp1, Larp1b, Larp4, Larp7, Lasp1, Lats1, Lats2, Layn, Lbr, Lca5, Lcor, Lcorl, Ldah, Ldb1, Ldlr, Ldlrad3, Ldlrad4, Lef1, Lekr1, Lemd2, Lemd3, Leng8,
Leo1, Leprot, Letm1, Letm2, Lfng, Lgals8, Lgalsl, Lhfpl2, Lhfpl4, Lhpp, Lhx6, Lias, Lig3, Lig4, Lima1, Limd1, Limd2, Limk1, Limk2, Lin52, Lin54, Lin9, Lins1, Litaf, Lix1l,
Llgl1, Llgl2, Llph, Lmbr1, Lmbr1l, Lmbrd1, Lmbrd2, Lmf1, Lmf2, Lmna, Lmnb2, Lmo4, Lmo7, Lmtk2, Lmtk3, Lnpep, Lnpk, Lnx2, Loxl4, Lpar1, Lpar2, Lpcat1, Lpcat3, Lpcat4, Lpgat1,
Lpin1, Lpin2, Lratd1, Lrba, Lrch4, Lrfn3, Lrfn4, Lrig1, Lrig2, Lrp11, Lrp12, Lrp6, Lrp8, Lrpap1, Lrpprc, Lrrc1, Lrrc14, Lrrc27, Lrrc28, Lrrc40, Lrrc41, Lrrc42, Lrrc45, Lrrc46, Lrrc47,
Lrrc4c, Lrrc51, Lrrc56, Lrrc57, Lrrc58, Lrrc59, Lrrc7, Lrrc73, Lrrc75a, Lrrc8a, Lrrc8b, Lrrc8c, Lrrc8d, Lrrfip1, Lrrfip2, Lrrk1, Lrrk2, Lrsam1, Lrwd1, Lsg1, Lsm1, Lsm14a, Lsm14b, Lsm2, Lsm3,
Lsm4, Lsm5, Lsm6, Lsm7, Lsm8, Lss, Ltbp1, Ltbr, LTO1, Ltv1, Luc7l, Luc7l2, Luc7l3, Lurap1, Luzp1, Lxn, Ly6e, Ly75, Lyar, Lyn, Lypla1, Lyrm1, Lyrm2, Lyrm4, Lyrm9,
Lyset, Lysmd2, Lysmd3, Lzic, Lztfl1, Lztr1, Lzts2, Lzts3, Macf1, Macir, Maco1, Macrod2, Macroh2a1, Mad2l1, Madd, Maea, Mael, Maf, Maf1, Maff, Mafg, Mafk, Mageb3, Magi1, Magi3,
Magohb, Magt1, Maip1, Maml1, Maml3, Mamld1, Man1a2, Man1b1, Man2a1, Man2a2, Man2b2, Man2c1, Manba, Manf, Map1b, Map1lc3a, Map1lc3b, Map2k2, Map2k4, Map2k5, Map2k7, Map3k1, Map3k10, Map3k11, Map3k12,
Map3k2, Map3k20, Map3k3, Map3k4, Map3k5, Map3k7, Map3k8, Map4k2, Map4k3, Map4k4, Map4k5, Map6, Mapk1, Mapk11, Mapk14, Mapk1ip1, Mapk1ip1l, Mapk3, Mapk6, Mapk8, Mapk8ip3, Mapk9, Mapkap1, Mapkapk2, Mapkapk5,
Mapkbp1, Mapre1, Mapre2, Mapre3, Marchf2, Marchf5, Marchf6, Marchf7, Marchf8, Marchf9, Mark1, Mark2, Mark3, Mark4, Mars1, Mars2, Marveld1, Marveld2, Maskbp3, Masp1, Mast2, Mast3, Mast4, Mat2a, Mat2b,
Matcap1, Matn3, Matr3, Mau2, Mb21d2, Mbd2, Mbd4, Mbd5, Mbd6, Mblac2, Mbnl1, Mbnl3, Mboat1, Mboat7, Mbtd1, Mccc1, Mcee, Mcfd2, Mcl1, Mcm10, Mcm3, Mcm3ap, Mcm4, Mcm7, Mcm8,
Mcoln1, Mcph1, Mcrs1, Mcu, Mdfic, Mdh2, Mdm2, Mdn1, Mdp1, Me1, Me2, Me3, Mea1, Meaf6, Mecom, Mecp2, Med1, Med11, Med12, Med13, Med13l, Med15, Med16, Med17, Med18,
Med20, Med22, Med25, Med26, Med28, Med29, Med30, Med8, Mef2a, Mef2c, Mef2d, Megf8, Megf9, Meig1, Meis1, Meis2, Melk, Memo1, Men1, Mesd, Met, Metap1, Metap1d, Metrn, Metrnl,
Mettl1, Mettl13, Mettl14, Mettl16, Mettl17, Mettl18, Mettl2, Mettl21a, Mettl23, Mettl25, Mettl25b, Mettl27, Mettl28, Mettl3, Mettl5, Mettl6, Mettl8, Mex3a, Mex3c, Mfap1a, Mfap1b, Mfap3, Mfap3l, Mff, Mfn1,
Mfn2, Mfsd1, Mfsd11, Mfsd12, Mgat1, Mgat2, Mgat3, Mgat4b, Mgme1, Mgst3, Mia2, Mia3, Mib1, Mib2, Mical2, Micall1, Micall2, Micu1, Mid2, Mideas, Midn, Mief1, Mief2, Mier1, Mier2,
Mier3, Mif4gd, Miip, Mims1, Mindy1, Mindy3, Mindy4, Mink1, Mipep, Mipol1, Mis12, Mis18bp1, Misp3, Mitd1, Mkks, Mkln1, Mknk1, Mkrn1, Mkrn2, Mkx, Mlec, Mlh1, Mllt1, Mllt10, Mllt11,
Mllt6, Mlst8, Mlx, Mmaa, Mmab, Mmadhc, Mmgt2, Mmp11, Mmp14, Mmp28, Mms19, Mms22l, Mns1, Moap1, Mob1a, Mob1b, Mob2, Mob3a, Mob3c, Mob4, Mocs1, Mocs2, Mocs3, Mogat1, Mogs,
Mon1a, Mon2, Morc2a, Morc4, Morn1, Morn2, Morn5, Mosmo, Mospd2, Mov10, Mov10l1, Mpc1, Mpc2, Mpg, Mphosph10, Mphosph8, Mphosph9, Mpi, Mplkip, Mpnd, Mpp1, Mprip, Mpv17l, Mpv17l2, Mpzl1,
Mrc2, Mre11a, Mrm1, Mrnip, Mroh8, Mrpl12, Mrpl13, Mrpl14, Mrpl15, Mrpl16, Mrpl17, Mrpl18, Mrpl19, Mrpl2, Mrpl20, Mrpl21, Mrpl27, Mrpl3, Mrpl30, Mrpl32, Mrpl33, Mrpl35, Mrpl39, Mrpl40, Mrpl41,
Mrpl42, Mrpl43, Mrpl44, Mrpl46, Mrpl47, Mrpl48, Mrpl49, Mrpl51, Mrpl52, Mrpl53, Mrpl54, Mrpl55, Mrpl57, Mrpl58, Mrpl9, Mrps10, Mrps11, Mrps12, Mrps14, Mrps15, Mrps16, Mrps17, Mrps18a, Mrps18b, Mrps18c

Transcription factor: Ccny (cyclin Y)
